# medial thalamic group

Organism: Mus musculus
Source: Alliance of Genome Resources curated wild-type expression
Aspect: anatomical structure

Genes expressed here (16):
- Sgk1 (serum/glucocorticoid regulated kinase 1): (TS26, RNA in situ) PMID:39348458
- Bcat1 (branched chain aminotransferase 1, cytosolic): (TS28, RNA in situ) PMID:17150414; (TS27, RNA in situ) PMID:17150414
- Efna5 (ephrin A5): (TS26, RNA in situ) PMID:39348458
- Inpp4b (inositol polyphosphate-4-phosphatase, type II): (TS26, RNA in situ) PMID:39348458
- Cacna2d3 (calcium channel, voltage-dependent, alpha2/delta subunit 3): (TS26, RNA in situ) PMID:39348458
- Camk4 (calcium/calmodulin-dependent protein kinase IV): (TS26, RNA in situ) PMID:39348458
- Mecp2 (methyl CpG binding protein 2): (TS27, RNA in situ) PMID:15780747
- Pex5l (peroxisomal biogenesis factor 5-like): (TS26, RNA in situ) PMID:39348458
- Sorcs2 (sortilin-related VPS10 domain containing receptor 2): (TS27, RNA in situ) PMID:24715575
- Socs2 (suppressor of cytokine signaling 2): (TS28, RNA in situ) PMID:10867663; (TS27, RNA in situ) PMID:10867663
- Fat3 (FAT atypical cadherin 3): (TS26, RNA in situ) PMID:39348458
- Adcy1 (adenylate cyclase 1): (TS28, RNA in situ) PMID:16615126
- Wnt3 (WNT family member 3): (TS28, RNA in situ) PMID:1363370
- Rack1 (receptor for activated C kinase 1): (TS26, RNA in situ) PMID:16414032
- Casp3 (caspase 3): (TS26, immunohistochemistry) PMID:22048155
- Syt1 (synaptotagmin I): (TS26, RNA in situ) PMID:39348458

Further genes annotated to more specific terms (36):
Spock3 Ostf1 Auts2 Cbln1 Plagl1 Adcy8 Fam124b Foxp1 Lsamp Tuba8 Fstl1 Cntn5 Adam11 Rorb Gpr151 Rora Ntm Elmo1 Prkcd Usp8 Kirrel3 Negr1 Lingo1 Sobp Lhx2
Elmo2 Rgmb Gbx2 Cbln2 Wif1 Rgma Ntn4 Prmt8 Nos1 Sv2a Reln

Identifier: EMAPA:35296
Parent terms: part of dorsal thalamus
Child terms with annotated genes: basal ventral medial thalamic nucleus (5); central medial thalamic nucleus (15); medial dorsal thalamic nucleus (24)
